Set: COLO679 SKIN TenPx10
Species: Homo sapiens
Database: Enrichr library CCLE Proteomics 2020
Set type: proteins with high abundance in a cell line or tissue by mass spectrometry
Resource: https://portals.broadinstitute.org/ccle

Genes (420):
AADAT, AAMP, AASDHPPT, ABCF2, ABT1, ABTB2, ACO2, ACOT7, ACSS1, ADSL, AGK, AHCY, AKAP19, AKAP9, AKIP1, AKT2, AKT3, ALG12, ALG6, ALG8, AMBRA1, AMPD3, ANAPC1, ANK2, ANKRD17,
ANKRD46, ANKRD54, ANXA5, AP3S2, APAF1, APOBEC3D, ARHGEF11, ARHGEF40, ARIH2, ARL6, ARMC9, ARMCX3, ARSB, ARSI, ASAH1, ASNS, ATAT1, ATM, ATOX1, ATP13A2, ATP6V0A1, ATP6V0A4, ATP6V1C1, ATP6V1E1, ATP6V1F,
ATP6V1G1, ATP6V1H, ATP8A1, ATRAID, ATXN10, AURKAIP1, B3GALNT2, B3GAT3, BCAP29, BCL2L13, BCL9, BMAL2, BOLA1, BRAT1, CAMK4, CAND2, CBL, CC2D1B, CCNC, CDK2, CEP41, CHD1L, CHM, CHPF2, CHST12,
CLCN3, CLN8, CNOT4, CNST, CRELD2, CRKL, CSRP3, CTHRC1, CTSB, CUL1, CYP27A1, CYP4F3, CYTH1, CYTH2, CYTH3, DAAM2, DAP3, DCT, DCUN1D5, DDX3X, DESI1, DGKQ, DLL3, DNAH12, DNAJB14,
DNAJB6, DOCK7, DTD2, DUSP12, DUSP6, DYNLT3, ECM1, EDEM2, EEF1A1, EEF1AKMT1, EHBP1, EIF3F, EIF4E2, EIF4G3, EIF5A2, ELANE, ELMO2, ENDOD1, ENPP1, ERO1B, ESS2, ETS2, FAAP100, FAH, FAM234B,
FANCA, FANCB, FANCL, FAR2, FARP2, FASN, FASTKD1, FASTKD2, FKBP14, FKBP7, FLT4, FNTB, FPR2, G3BP2, GALE, GAPDH, GAPDHS, GAS7, GLS, GNB1L, GPC6, GPM6B, GPNMB, GPR155, GPR158,
GRAMD4, GSN, GSTO1, GTPBP10, GYPC, HAT1, HELZ, HEXA, HLCS, HS3ST1, HSP90AB3P, IFI16, IFT27, IFT81, INPP1, INPP5F, IP6K1, IPO8, ITGB3, IVNS1ABP, JCHAIN, JMJD1C, KANK1, KCNN3, KCTD16,
KDM5D, KIF1B, L3HYPDH, LAMA4, LDHB, LRRC40, LSAMP, LSM12, LTN1, LUC7L2, LYSMD1, LYST, MAD2L1BP, MAGED2, MAP3K11, MAP7D1, MAPK1, MAPK6, MCAM, MED15, MEF2D, MEIOC, METTL18, METTL2A, METTL8,
METTL9, MIA, MICAL1, MIEF1, MIMS1, MINPP1, MKRN1, MLANA, MLC1, MMP1, MPV17L2, MRPS14, MTERF1, MTMR10, MTMR7, MTRR, MTUS1, MYZAP, NACA4P, NAGA, NAIP, NCAPD3, NCDN, NDUFB3, NDUFB6,
NDUFB8, NEDD4L, NEK7, NES, NMD3, NMNAT1, NOCT, NPL, NPLOC4, NRDC, NT5C3B, NT5DC3, OAF, OGFOD3, OSBPL10, OTUD3, OTUD7A, OTUD7B, PAAF1, PACSIN2, PAIP2, PDE12, PEPD, PFKM, PGAP1,
PGPEP1, PI4KB, PIBF1, PIP4P2, PITHD1, PLP1, PMAIP1, PMEL, PMS1, POLR3C, PPIL2, PPM1E, PPM1F, PPP6R2, PRAME, PREPL, PRKAR1A, PRKAR1B, PRKD3, PRRT3, PUS7L, PYGO2, QDPR, QPCT, QTRT2,
RABL2B, RAD54L2, RANBP1, RASA3, RASSF8, RBMS1, RBMS3, RCAN3, RCC1L, RCOR2, RICTOR, RLBP1, RLIG1, RNGTT, RNMT, RO60, RPS6KA5, RPS6KB1, RPSA, RPTOR, RPUSD3, RWDD4, S100A1, S100B, SACM1L,
SBF1, SCARF2, SDF2L1, SEC11C, SELENOH, SELENOK, SELENON, SEPTIN5, SERF2, SERPINE2, SFI1, SH3BP5L, SH3KBP1, SIRAL1, SLC26A2, SLC39A7, SLFN14, SMARCAL1, SNAPC4, SNCA, SND1, SORCS1, SOX10, SOX5, SRM,
SRPX, SSH1, ST3GAL4, STAG3, STAMBPL1, STARD7, STXBP1, STXBP5, STYXL2, SUCO, SV2A, SYNM, SYNPO2, TARBP2, TBCEL, TBX2, TCAF1, THBS2, THEM4, TIGAR, TIMMDC1, TLK1, TLK2, TMC6, TMEM219,
TMX4, TNFRSF6B, TNIK, TNK1, TOP3B, TOR1AIP1, TPMT, TPP1, TRAF1, TRAPPC11, TRAPPC13, TRAPPC3, TRAPPC8, TRIM11, TRIM2, TRIM32, TRIM5, TRMT1, TRMT2A, TRMU, TRO, TRUB2, TSC1, TSEN2, TSEN34,
TSEN54, TTC21B, TTC8, TXLNA, TYR, UBE2H, UBE2L3, UBE2S, UBE3C, UBL7, UBOX5, UBP1, UBR3, UCK2, UFD1, UPP1, USP19, USP4, USP42, USP48, USP53, VAT1, VGF, VPS13B, VWA1,
WDR81, WDR91, WDSUB1, WDTC1, WIPF1, WIPI1, XPO6, XRCC6, XYLB, YBX1, YTHDF2, YTHDF3, ZBED4, ZC3H7B, ZC3HAV1L, ZCCHC17, ZFAND5, ZKSCAN1, ZNF407, ZNF622
